cfa-miR-124
Canis lupus familiaris, miRDB v6.0

Method: targets predicted by MirTarget, scored from 50 to 100; a score above 80 is most likely real

Predicted targets, score 80 to 90 (111):
SP1, CDCP1, TOR3A, TSC22D4, MYRF, FRMD4B, FA2H, EDEM1, PDCD6, PCDH8, SDF2L1, SORD, RBL1, MRAP, C1GALT1, SGK1, ST7L, VAT1, THAP2, GCDH, POLR3G, SLC31A2, UNC119B, LOC100688011, MAP3K2,
SEMA6A, BIRC5, TFDP2, GPATCH8, F3, CCDC177, SEPTIN10, AHR, HIVEP2, SLC44A5, MTM1, BID, CPT1A, GRIA4, CHODL, ATP7A, RABL3, JADE1, NSUN2, PIK3CA, TMEM109, PPM1F, BICC1, RYR1, ZBTB35,
CCDC89, CAPN6, YME1L1, RFFL, UBQLN3, MANBAL, CHSY1, UBE4A, TP53INP1, HECTD2, WDFY3, RARG, RGS22, RRBP1, PRRX1, ARMC1, KCNK2, GDAP2, IFFO2, CPD, PTPN9, MYH10, DDX6, ELL2, SCAMP2,
SLC50A1, PHACTR2, SNTB2, ITGA7, CDH2, TNFRSF11B, KANK1, CXADR, LNX2, HIPK3, SEMA6D, ALG2, RAB38, MYH9, NDUFAF5, CHP1, DMRTA1, NHLRC2, ROCK1, CPPED1, OSBPL10, ENTR1, CDC42EP3, GNG2, TFEB,
GALNT13, ADGRG5, RNF128, PGF, GYS2, RAB11FIP1, SMPDL3A, SLC25A37, SRSF6, FCHSD2, CAND2

Predicted targets, score 90 to 100 (73):
- NME4 (NME/NM23 nucleoside diphosphate kinase 4)
- PGRMC2 (progesterone receptor membrane component 2)
- PTBP1 (polypyrimidine tract binding protein 1)
- CPA3 (carboxypeptidase A3)
- ADAMTS20 (ADAM metallopeptidase with thrombospondin type 1 motif 20)
- QSER1 (glutamine and serine rich 1)
- PRDX6 (peroxiredoxin 6)
- SLC16A1 (solute carrier family 16 member 1)
- NFATC1 (nuclear factor of activated T cells 1)
- TMEM134 (transmembrane protein 134)
- DSG2 (desmoglein 2)
- CHIC1 (cysteine rich hydrophobic domain 1)
- CREBRF (CREB3 regulatory factor)
- EVI5 (ecotropic viral integration site 5)
- DNASE2 (deoxyribonuclease 2, lysosomal)
- TARBP1 (tRNA guanosine 2 -O-methyltransferase TARBP1)
- CTNND1 (catenin delta 1)
- SGPP1 (sphingosine-1-phosphate phosphatase 1)
- VAMP3 (vesicle associated membrane protein 3)
- SMARCAD1 (SWI/SNF-related, matrix-associated actin-dependent regulator of chromatin, subfamily a, containing DEAD/H box 1)
- LAMC1 (laminin subunit gamma 1)
- CHST14 (carbohydrate sulfotransferase 14)
- TUB (TUB bipartite transcription factor)
- DMRT1 (doublesex and mab-3 related transcription factor 1)
- OSBPL3 (oxysterol binding protein like 3)
- CD164 (CD164 molecule)
- TOP3A (DNA topoisomerase III alpha)
- PARP16 (poly(ADP-ribose) polymerase family member 16)
- TMC7 (transmembrane channel like 7)
- AMOTL1 (angiomotin like 1)
- SUSD6 (sushi domain containing 6)
- MAGT1 (magnesium transporter 1)
- SNX18 (sorting nexin 18)
- CTDSP1 (CTD small phosphatase 1)
- ASCC2 (activating signal cointegrator 1 complex subunit 2)
- RAPGEF6 (Rap guanine nucleotide exchange factor 6)
- PARP8 (poly(ADP-ribose) polymerase family member 8)
- TTL (tubulin tyrosine ligase)
- ALDH1L2 (aldehyde dehydrogenase 1 family member L2)
- RNF135 (ring finger protein 135)
- PIK3C2A (phosphatidylinositol-4-phosphate 3-kinase catalytic subunit type 2 alpha)
- B4GALT1 (beta-1,4-galactosyltransferase 1)
- JAG1 (jagged canonical Notch ligand 1)
- PTBP2 (polypyrimidine tract binding protein 2)
- DNAJC1 (DnaJ heat shock protein family (Hsp40) member C1)
- LRRC57 (leucine rich repeat containing 57)
- SBNO2 (strawberry notch homolog 2)
- RPP21 (ribonuclease P/MRP subunit p21)
- MYO10 (myosin X)
- RAPGEF1 (Rap guanine nucleotide exchange factor 1)
- GGA2 (golgi associated, gamma adaptin ear containing, ARF binding protein 2)
- FBXO38 (F-box protein 38)
- SLITRK6 (SLIT and NTRK like family member 6)
- TMEM41A (transmembrane protein 41A)
- LPP (LIM domain containing preferred translocation partner in lipoma)
- P4HA1 (prolyl 4-hydroxylase subunit alpha 1)
- RAB34 (RAB34, member RAS oncogene family)
- SIX4 (SIX homeobox 4)
- KLHL24 (kelch like family member 24)
- PLEKHM3 (pleckstrin homology domain containing M3)
- GRIA3 (glutamate ionotropic receptor AMPA type subunit 3)
- RAD17 (RAD17 checkpoint clamp loader component)
- ACSS1 (acyl-CoA synthetase short chain family member 1)
- MORC4 (MORC family CW-type zinc finger 4)
- FAM177A1 (family with sequence similarity 177 member A1)
- SHC1 (SHC adaptor protein 1)
- ANTXR2 (ANTXR cell adhesion molecule 2)
- RFX4 (regulatory factor X4)
- RELA (RELA proto-oncogene, NF-kB subunit)
- STT3A (STT3 oligosaccharyltransferase complex catalytic subunit A)
- FLOT2 (flotillin 2)
- MYZAP (myocardial zonula adherens protein)
- PRR32 (proline rich 32)

Transcript models since retired from RefSeq, score 80 or more (239):
XM_005633153, XM_014120800, XM_005624811, XM_850079, XM_014120254, XM_005630673, XM_005623576, XM_005637123, XM_014118543, XM_014111854, XM_014116518, XM_543324, XM_005638181, XM_844167, XM_014118546, XM_547295, XM_014106444, XM_014111515, XM_014113162, XM_014120497, XM_005637124, XM_014113456, XM_003432525, XM_536371, XM_005615894,
XM_014113596, XM_014108421, XM_005618187, XM_850255, XM_014111451, XM_014122617, XM_005630993, XM_014109359, XM_014113164, XM_547668, XM_005635512, XM_005617520, XM_014109897, XM_014119545, XM_014117395, XM_005639818, XM_005630351, XM_014111499, XM_014122704, XM_014117703, XM_014118536, XM_014108464, XM_005621418, XM_005615425, XM_014122399,
XM_005624395, XM_014112812, XM_005628347, XM_005633483, XM_005633626, XM_005630992, XM_014120255, XM_005625949, XM_005621925, XM_014121646, XM_005640396, XM_005615289, XM_005628642, XM_014106627, XM_014112226, XM_014106429, XM_540737, XM_005630864, XM_014109866, XM_014114417, XM_005637122, XM_005624393, XM_005632268, XM_005621318, XM_005621919,
XM_005639820, XM_014115504, XM_014122616, XM_014116066, XM_005624392, XM_005635626, XM_014121437, XM_014118542, XM_005617898, XM_014111852, XM_547874, XM_014120468, XM_005631177, XM_014115103, XM_005634532, XM_005637125, XM_014115104, XM_005637933, XM_014115995, XM_005623475, XM_005637126, XM_014118548, XM_014120825, XM_014118280, XM_014122639,
XM_005624828, XM_005637120, XM_014108463, XM_005628641, XM_005637119, XM_014122705, XM_014114907, XM_014106430, XM_014117998, XM_014110369, XM_540363, XM_005618188, XM_014116517, XM_014116431, XM_005618263, XM_005623558, XM_014107344, XM_014110885, XM_847279, XM_532231, XM_014116064, XM_005634327, XM_005631139, XM_014116007, XM_005624394,
XM_014109973, XM_014118282, XM_540396, XM_014118540, XM_014113658, XM_005633482, XM_014112814, XM_014117397, XM_005633346, XM_543574, XM_014108462, XM_536401, XM_014115182, XM_005620144, XM_005633348, XM_005639819, XM_005639199, XM_005637108, XM_005632267, XM_005615900, XM_014120824, XM_003638917, XM_005632017, XM_847294, XM_531808,
XM_005630286, XM_843128, XM_014114897, XM_014119119, XM_014118281, XM_005639821, XM_014117114, XM_014118538, XM_014118541, XM_014117396, XM_005627328, XM_014115882, XM_542335, XM_014113206, XM_014121140, XM_014111220, XM_005635023, XM_014121374, XM_005615687, XM_005629719, XM_005638767, XM_014118429, XM_005635511, XM_014116787, XM_014120068,
XM_005631807, XM_537487, XM_003434122, XM_005623577, XM_014117913, XM_535985, XM_014111558, XM_005623942, XM_005619853, XM_005632019, XM_005634534, XM_539054, XM_014112077, XM_014122193, XM_014122706, XM_005621922, XM_005632641, XM_544163, XM_005619847, XM_005641698, XM_005615893, XM_014118547, XM_014108422, XM_014111485, XM_014117473,
XM_005615890, XM_014113594, XM_005632018, XM_005638382, XM_005636771, XM_014108018, XM_005626122, XM_014116793, XM_014117927, XM_014110860, XM_005638180, XM_014121436, XM_005621528, XM_005633627, XM_005618880, XM_014118875, XM_014114988, XM_014111010, XM_005620302, XM_543801, XM_014109601, XM_005632016, XM_533485, XM_014122640, XM_005621501,
XM_005616949, XM_005636781, XM_014118897, XM_005636665, XM_545352, XM_005634531, XM_537432, XM_014121604, XM_532888, XM_014118544, XM_014113163, XM_005615897, XM_014109314, XM_014119639
